Organism: Rattus norvegicus
Source: Rat Genome Database disease ontology annotations
Evidence codes: ISO sequence orthology

Genes annotated directly (1):
- Arhgef10l (Rho guanine nucleotide exchange factor 10 like): susceptibility, ISO PMID:29979793

Disease: ovarian endometrial cancer
An ovary epithelial cancer that has material basis in the endometrium and is located in the ovary.
Identifier: DOID:6212
Synonyms: endometrioid neoplasm of ovary; malignant ovarian endometrioid tumor; ovarian endometrioid neoplasm
Parent terms: is a ovary epithelial cancer; is a female reproductive endometrioid cancer
